MCM7 (Homo sapiens): relations recorded in MSigDB transcription factor motif sets

MCM7 has its expression controlled by E2F1; E2F4; ELK1; FOXC1; FOXF2; FOXO1; FOXO3; FOXO4; GTF2A1; GTF2A2; LEF1; NR3C1; RB1 [PMID 20473330]; SP1; SRY; TCF3; TFDP1; TFDP2.